Organism: Homo sapiens
Source: Human Phenotype Ontology gene annotations

Genes with this phenotype in their diseases (1):
- EZH2 (enhancer of zeste 2 polycomb repressive complex 2 subunit): Weaver syndrome (OMIM:277590)

Further genes annotated to more specific terms (1):
- CENPT (centromere protein T)

Phenotype: Dysharmonic skeletal maturation
Different levels of maturation of different bones.
Identifier: HP:0200000
Synonyms: Dysharmonic bone age
Parent terms: is a Abnormality of skeletal maturation
Child terms with annotated genes: Dysharmonic delayed bone age (1)
